Organism: Mus musculus
Source: Mouse Genome Informatics, Mammalian Phenotype annotations of single-gene genotypes

Genes whose perturbation gives this phenotype (1):
- Ret (ret proto-oncogene): Ret<tm1Cos>/Ret<tm1Cos> PMID:8114940; Ret<tm9(RET)Jmi>/Ret<tm9(RET)Jmi> PMID:16452504

Phenotype: absent nephrogenic zone
absence of the region found at the periphery of the developing metanephros within which the metanephric mesenchyme aggregates around the tips of the ureteric tree to form the nephrons;in rodents including mice, this region normally persists for a few days postnatally, although it is lost in humans by 36 weeks of gestation
Identifier: MP:0011407
Parent terms: is a abnormal nephrogenic zone morphology
